# histone H3K36 methyltransferase activity

Organism: Bos taurus
Source: Gene Ontology annotations
Aspect: molecular function
Evidence codes: IBA biological aspect of ancestor; IEA electronic annotation; ISS sequence or structural similarity

Catalysis of the reaction: S-adenosyl-L-methionine + histone H3 L-lysine (position 36) = S-adenosyl-L-homocysteine + histone H3 N6-methyl-L-lysine (position 36). This reaction is the addition of a methyl group to the lysine residue at position 36 of the histone H3 protein.

Genes annotated directly (4):
- G3X834: enables, IBA; IEA
- NSD1 (nuclear receptor binding SET domain protein 1): enables, IBA; IEA
- NSD2 (nuclear receptor binding SET domain protein 2): enables, IBA; IEA
- SMYD2 (SET and MYND domain containing 2): enables, ISS; IBA

Genes annotated directly: enables, IEA (6):
- NSD3 (nuclear receptor binding SET domain protein 3)
- ASH1L (ASH1 like histone lysine methyltransferase)
- SETD5 (SET domain containing 5)
- SETD2 (SET domain containing 2, histone lysine methyltransferase)
- PRDM9 (PR domain containing 9)
- A0AAA9SSU7

Further genes annotated to more specific terms (2):
- SMYD5 (SMYD family member 5)
- SETMAR (SET domain without mariner transposase fusion)

Identifier: GO:0046975
Synonyms: histone H3K36 methylase activity; histone lysine N-methyltransferase activity (H3-K36 specific); histone methylase activity (H3-K36 specific); histone methyltransferase activity (H3-K36 specific); histone-H3K36 methyltransferase activity
Parent terms: is a protein-lysine N-methyltransferase activity; is a histone H3 methyltransferase activity
Child terms with annotated genes: histone H3K36 dimethyltransferase activity (3); histone H3K36 trimethyltransferase activity (7)
